Organism: Caenorhabditis elegans
Source: Gene Ontology annotations
Aspect: biological process
Evidence codes: IBA biological aspect of ancestor

Genes annotated directly: involved in, IBA (9):
F58G6.3, K12C11.7, Y58A7A.1, K12C11.6, F31E8.4, F58G6.7, K12C11.3, F27C1.2, chca-1

GO term: copper ion import
The directed movement of copper ions into a cell or organelle.
Identifier: GO:0015677
Synonyms: copper ion uptake
Parent terms: is a copper ion transport
